Gene set: CD8 T Cell Effector memory - Bone Marrow
Species: Homo sapiens
Database: Enrichr library HuBMAP ASCTplusB augmented 2022
Set type: marker genes of a cell type
Resource: https://hubmapconsortium.github.io/ccf-asct-reporter/

Genes (102):
- ADAP2 (ArfGAP with dual PH domains 2)
- ADGRE1 (adhesion G protein-coupled receptor E1)
- ADRB2 (adrenoceptor beta 2)
- ALOX5 (arachidonate 5-lipoxygenase)
- BCL11B (BCL11 transcription factor B)
- BCL2A1 (BCL2 related protein A1)
- BLK (BLK proto-oncogene, Src family tyrosine kinase)
- C3AR1 (complement C3a receptor 1)
- CCL3 (C-C motif chemokine ligand 3)
- CCL3L3 (C-C motif chemokine ligand 3 like 3)
- CCL4 (C-C motif chemokine ligand 4)
- CCL4L2 (C-C motif chemokine ligand 4 like 2)
- CCR1 (C-C motif chemokine receptor 1)
- CD2 (CD2 molecule)
- CD247 (CD247 molecule)
- CD3D (CD3 delta subunit of T-cell receptor complex)
- CD3E (CD3 epsilon subunit of T-cell receptor complex)
- CD5 (CD5 molecule)
- CD6 (CD6 molecule)
- CD7 (CD7 molecule)
- CD86 (CD86 molecule)
- CD8A (CD8 subunit alpha)
- CD8B (CD8 subunit beta)
- CD96 (CD96 molecule)
- CXorf65 (chromosome X open reading frame 65)
- CYBB (cytochrome b-245 beta chain)
- DOK2 (docking protein 2)
- DTHD1 (death domain containing 1)
- EOMES (eomesodermin)
- FCGR2B (Fc gamma receptor IIb)
- FCGR2C (Fc gamma receptor IIc (gene/pseudogene))
- FCGR3A (Fc gamma receptor IIIa)
- FCRL1 (Fc receptor like 1)
- FCRL3 (Fc receptor like 3)
- FCRL6 (Fc receptor like 6)
- FGR (FGR proto-oncogene, Src family tyrosine kinase)
- GIMAP4 (GTPase, IMAP family member 4)
- GIMAP5 (GTPase, IMAP family member 5)
- GNLY (granulysin)
- GPBAR1 (G protein-coupled bile acid receptor 1)
- GPR132 (G protein-coupled receptor 132)
- GPR183 (G protein-coupled receptor 183)
- GPR65 (G protein-coupled receptor 65)
- GRAP2 (GRB2 related adaptor protein 2)
- GZMA (granzyme A)
- GZMB (granzyme B)
- GZMH (granzyme H)
- GZMK (granzyme K)
- GZMM (granzyme M)
- HCAR2 (hydroxycarboxylic acid receptor 2)
- HCAR3 (hydroxycarboxylic acid receptor 3)
- HOPX (HOP homeobox)
- ICOS (inducible T cell costimulator)
- IGHV4-34 (immunoglobulin heavy variable 4-34)
- IL10RA (interleukin 10 receptor subunit alpha)
- IL1RN (interleukin 1 receptor antagonist)
- IL2RB (interleukin 2 receptor subunit beta)
- IL32 (interleukin 32)
- ITGAM (integrin subunit alpha M)
- ITGB7 (integrin subunit beta 7)
- KCNQ1 (potassium voltage-gated channel subfamily Q member 1)
- KLRB1 (killer cell lectin like receptor B1)
- KLRC4-KLRK1 (KLRC4-KLRK1 readthrough)
- KLRF1 (killer cell lectin like receptor F1)
- LCK (LCK proto-oncogene, Src family tyrosine kinase)
- LILRB1 (leukocyte immunoglobulin like receptor B1)
- LILRB2 (leukocyte immunoglobulin like receptor B2)
- MS4A1 (membrane spanning 4-domains A1)
- NCF1B (neutrophil cytosolic factor 1B (pseudogene))
- NCF1C (neutrophil cytosolic factor 1C (pseudogene))
- NCF2 (neutrophil cytosolic factor 2)
- NELL2 (neural EGFL like 2)
- NOD2 (nucleotide binding oligomerization domain containing 2)
- P2RY10 (P2Y receptor family member 10)
- PILRA (paired immunoglobin like type 2 receptor alpha)
- PRDM1 (PR/SET domain 1)
- PRF1 (perforin 1)
- PVRIG (PVR related immunoglobulin domain containing)
- RGS1 (regulator of G protein signaling 1)
- S1PR5 (sphingosine-1-phosphate receptor 5)
- SERPINA1 (serpin family A member 1)
- SH2D1A (SH2 domain containing 1A)
- SIRPG (signal regulatory protein gamma)
- SLAMF1 (signaling lymphocytic activation molecule family member 1)
- SLAMF6 (SLAM family member 6)
- SP140 (SP140 nuclear body protein)
- SPOCK2 (SPARC (osteonectin), cwcv and kazal like domains proteoglycan 2)
- STX11 (syntaxin 11)
- TBX21 (T-box transcription factor 21)
- THEMIS (thymocyte selection associated)
- TIGIT (T cell immunoreceptor with Ig and ITIM domains)
- TNF (tumor necrosis factor)
- TNFSF8 (TNF superfamily member 8)
- TRAC (T cell receptor alpha constant)
- TRAT1 (T cell receptor associated transmembrane adaptor 1)
- TRBC1 (T cell receptor beta constant 1)
- TRDC (T cell receptor delta constant)
- TREM1 (triggering receptor expressed on myeloid cells 1)
- TRGV4 (T cell receptor gamma variable 4)
- UBASH3A (ubiquitin associated and SH3 domain containing A)
- ZAP70 (zeta chain of T cell receptor associated protein kinase 70)
- ZNF831 (zinc finger protein 831)
